Set: hdc
Species: Danio rerio
Database: FishEnrichr library GO Biological Process 2018
Set type: genes annotated to a Gene Ontology biological process

Genes (53):
mgaa hnmt phox2a tbx2b ocrl psmd12 kif22 cops6 cxcl12b ino80e gsc gnrh2 kmt2d med14 scgn exosc3 marcksb med12 angpt1 btbd9 fmr1 gnrh3 exosc8 adgrl2a hoxb5a
meis1a ap1m2 tgif1 foxb1b cxcl12a nherf1a eif3ha tbcd sbno2a wnt1 syngap1b bicdl1 rfng hoxb5b ap1m1 tcf4 lgi1a eif3hb ddx46 aldoaa pagr1 ap1m3 lgi1b pycr1b cdh2
slc23a1 marcksa sema4d
